Organism: Homo sapiens
Source: Enrichr library DisGeNET
Set type: genes associated with a disease
Resource: https://www.disgenet.org

Genes (37):
- ASXL1 (ASXL transcriptional regulator 1)
- CFL2 (cofilin 2)
- CHST3 (carbohydrate sulfotransferase 3)
- CNTNAP2 (contactin associated protein 2)
- COL11A2 (collagen type XI alpha 2 chain)
- COL1A1 (collagen type I alpha 1 chain)
- COL1A2 (collagen type I alpha 2 chain)
- COL2A1 (collagen type II alpha 1 chain)
- DLAT (dihydrolipoamide S-acetyltransferase)
- DSE (dermatan sulfate epimerase)
- DYNC1H1 (dynein cytoplasmic 1 heavy chain 1)
- EP300 (EP300 lysine acetyltransferase)
- FGF3 (fibroblast growth factor 3)
- FKRP (fukutin related protein)
- FOXP1 (forkhead box P1)
- FTSJ1 (FtsJ RNA 2'-O-methyltransferase 1)
- GALE (UDP-galactose-4-epimerase)
- HARS1 (histidyl-tRNA synthetase 1)
- HOXA1 (homeobox A1)
- MECP2 (methyl-CpG binding protein 2)
- MFN2 (mitofusin 2)
- MUSK (muscle associated receptor tyrosine kinase)
- NPHP1 (nephrocystin 1)
- NSD1 (nuclear receptor binding SET domain protein 1)
- OPHN1 (oligophrenin 1)
- PAK3 (p21 (RAC1) activated kinase 3)
- PPP2R1A (protein phosphatase 2 scaffold subunit Aalpha)
- PTEN (phosphatase and tensin homolog)
- RYR1 (ryanodine receptor 1)
- SLC6A3 (solute carrier family 6 member 3)
- SUCLA2 (succinate-CoA ligase ADP-forming subunit beta)
- TK2 (thymidine kinase 2)
- TNNT1 (troponin T1, slow skeletal type)
- TPO (thyroid peroxidase)
- TTN (titin)
- TTN-AS1 (TTN antisense RNA 1)
- WDR45 (WD repeat domain 45)

Gene list: Gross motor development delay
